# GO0042074 cell migration involved in gastrulation

Organism: Mus musculus
Source: miEAA, miRWalk GO mature

microRNAs (5):
- mmu-miR-181a-5p
- mmu-miR-17-5p
- mmu-miR-26a-5p
- mmu-miR-223-3p
- mmu-miR-541-5p
